Organism: Mus musculus
Source: miEAA, miRTarBase mature

microRNAs (5):
mmu-miR-5135, mmu-miR-3089-5p, mmu-miR-804, mmu-miR-124-3p, mmu-miR-1195

microRNA set: Slc38a6
